skeletal system
Mus musculus, Alliance of Genome Resources curated wild-type expression

Identifier: EMAPA:35773
Parent terms: part of musculoskeletal system
Child terms with annotated genes: skeleton (4481); articular system (477)
Aspect: anatomical structure
Further genes annotated only to more specific terms: 4486

Genes expressed here (24):
- Ptprv (protein tyrosine phosphatase receptor type V): (TS27, knock-in reporter) PMID:15042706; (TS28, knock-in reporter) PMID:15042706
- Runx2 (runt related transcription factor 2): (TS27, RNA in situ) PMID:11230154
- Runx1 (runt related transcription factor 1): (TS28, northern) PMID:10903914
- Ube2e1 (ubiquitin-conjugating enzyme E2E 1): (TS24, RNA in situ) PMID:22783725; (TS22, RNA in situ) PMID:22783725
- Frat1 (frequently rearranged in advanced T cell lymphomas): (TS27, knock-in reporter) PMID:10534617
- Col1a1 (collagen, type I, alpha 1): (TS27, RNA in situ) PMID:11230154
- H3f3a (H3.3 histone A): (TS28, northern) PMID:9415489
- Eya1 (EYA transcriptional coactivator and phosphatase 1): (TS20, RNA in situ) PMID:9817915; (TS25, RNA in situ) PMID:9817915; 1 more
- P4ha3 (procollagen-proline, 2-oxoglutarate 4-dioxygenase (proline 4-hydroxylase), alpha polypeptide III): (TS22, RNA in situ) PMID:41999892
- Pthlh (parathyroid hormone-like peptide): (TS27, knock-in reporter) PMID:16355280
- Sox9 (SRY (sex determining region Y)-box 9): (TS19, RNA in situ) PMID:8787755
- Col2a1 (collagen, type II, alpha 1): (TS27, western) PMID:8197187; (TS28, immunohistochemistry) PMID:8197187
- Matn4 (matrilin 4): (TS28, RT-PCR) PMID:9771906
- Pax1 (paired box 1): (TS27, immunohistochemistry) PMID:8026324
- Col9a1 (collagen, type IX, alpha 1): (TS28, immunohistochemistry) PMID:8197187; (TS27, western) PMID:8197187
- S1pr1 (sphingosine-1-phosphate receptor 1): (TS24, RNA in situ) PMID:9226368
- Cx3cr1 (C-X3-C motif chemokine receptor 1): (TS20, knock-in reporter) PMID:31231364
- Tnmd (tenomodulin): (TS28, RT-PCR) PMID:11162640
- Cthrc1 (collagen triple helix repeat containing 1): (TS23, knock-in reporter) PMID:18779865; (TS21, knock-in reporter) PMID:18779865; 3 more
- Col11a2 (collagen, type XI, alpha 2): (TS28, northern) PMID:7836472; (TS28, RT-PCR) PMID:7836472
- Col10a1 (collagen, type X, alpha 1): (TS27, RNA in situ) PMID:11230154
- Ifitm5 (interferon induced transmembrane protein 5): (TS22, knock-in reporter) PMID:29174564; (TS26, knock-in reporter) PMID:29174564
- Kat6b (K(lysine) acetyltransferase 6B): (TS20, knock-in reporter) PMID:21804188
- Pdk1 (pyruvate dehydrogenase kinase, isoenzyme 1): (TS22, knock-in reporter) PMID:33773101
